Dyskeratosis congenita autosomal recessive
Homo sapiens, Enrichr library Rare Diseases AutoRIF Gene Lists

Set type: genes associated with a disease
Resource: https://amp.pharm.mssm.edu/geneshot/

Genes (25):
ACD, ADAM12, BMF, CD34, CERS1, CERS3, CTC1, DKC1, GAR1, ITGA9, MTOR, NHP2, NOP10, PARN, PRDM8, RECQL4, RTEL1, SHQ1, SRI, TERT, TINF2, TP53, USB1, WRAP53, WRN
